Structure: SM1L.p
Species: Caenorhabditis elegans
Database: Alliance of Genome Resources curated wild-type expression
Description: post-embryonic cell of pedigree SM1L.p
Identifier: WBbt:0007291
Parent terms: is a post-embryonic cell

Genes expressed here (1):
- dig-1 (Mesocentin): (Nematoda Life Stage, in situ reporter) PMID:16887823
